Relations of Homo sapiens MEG8 in curated interaction databases, through Pathway Commons

MEG8 interacts with RUNX3 (BioGRID) [PMID 29417297].